Relations of Homo sapiens FOXA1 in curated interaction databases, through Pathway Commons

FOXA1 interacts with AATF (BioGRID) [PMID 27926873]; ABHD11 (BioGRID) [PMID 30572598]; ABT1 (BioGRID) [PMID 27926873]; ACR (BIND) [PMID 16009131]; ACTR3C (BioGRID) [PMID 27926873]; ADAR (BioGRID) [PMID 27926873]; AGBL1 (BioGRID) [PMID 27926873]; AGR2 (BioGRID) [PMID 27926873]; AHR (BioGRID) [PMID 22596188]; ALKBH5 (BioGRID) [PMID 27926873]; ALOXE3 (BioGRID) [PMID 30572598]; ALX4 (IntAct/BioGRID) [PMID 25609649]; ALYREF (BioGRID) [PMID 27926873]; ANKRD22 (BioGRID) [PMID 30572598]; AP1B1 (BIND) [PMID 16009131]; AP2S1 (BioGRID) [PMID 30572598]; APRT (BioGRID) [PMID 27926873]; AR (IntAct/DIP/BioGRID/HPRD) [PMID 12750453, 22722839, 23260764, 25552417, 33640491, 34585037 and 1 more]; ARCN1 (BioGRID) [PMID 30572598]; AREG (IntAct/BioGRID) [PMID 34591612]; ARF3 (BioGRID) [PMID 27926873]; ARF6 (BioGRID) [PMID 27926873]; ARHGAP17 (BioGRID) [PMID 35831314]; ARL6IP4 (BioGRID) [PMID 27926873]; ARMT1 (BioGRID) [PMID 27926873].
FOXA1 interacts with ARPC2 (BioGRID) [PMID 27926873]; ASCC1 (BioGRID) [PMID 30572598]; ASCC2 (BIND) [PMID 16009131]; ASH2L (DIP/BioGRID) [PMID 22722839, 27926873]; ASXL1 (DIP) [PMID 22722839]; ATAD1 (BioGRID) [PMID 30572598]; ATN1 (BioGRID) [PMID 30572598]; ATP5PF (BioGRID) [PMID 30572598]; ATP5PO (BIND) [PMID 16009131]; ATXN2L (BioGRID) [PMID 30572598]; B4GAT1 (BioGRID) [PMID 27926873]; BAG2 (BioGRID) [PMID 30572598]; BAGE3 (BIND) [PMID 16009131]; BANF1 (BioGRID) [PMID 30572598]; BID (BIND) [PMID 16009131]; BIK (BIND) [PMID 16009131]; BRD3 (BioGRID) [PMID 31753913]; BRWD1 (BIND) [PMID 16009131]; BTF3 (BioGRID) [PMID 30572598]; BUD23 (BioGRID) [PMID 27926873, 30572598]; C11orf98 (BioGRID) [PMID 27926873, 30572598]; C12orf43 (BioGRID) [PMID 27926873]; C19orf53 (BioGRID) [PMID 30572598]; C1orf198 (BioGRID) [PMID 30572598]; C7orf50 (BioGRID) [PMID 30572598].
FOXA1 interacts with CARD19 (BioGRID) [PMID 30572598]; CARMIL1 (BioGRID) [PMID 35831314]; CBX5 (BioGRID) [PMID 27926873]; CCDC124 (BioGRID) [PMID 30572598]; CCDC137 (BioGRID) [PMID 27926873]; CCDC59 (BioGRID) [PMID 27926873]; CCT6A (BioGRID) [PMID 27926873]; CD2BP2 (BioGRID) [PMID 30572598]; CD58 (BioGRID) [PMID 30572598]; CDK1 (BioGRID) [PMID 27926873, 30572598]; CELSR1 (BIND) [PMID 16009131]; CEP290 (BioGRID) [PMID 30572598]; CETN3 (BioGRID) [PMID 30572598]; CFAP298 (BIND) [PMID 16009131]; CGGBP1 (BioGRID) [PMID 30572598]; CHD3 (BioGRID) [PMID 27926873]; CHD4 (BioGRID) [PMID 27926873]; CHMP1A (BioGRID) [PMID 30572598]; CHMP1B (BioGRID) [PMID 30572598]; CHMP2B (BioGRID) [PMID 30572598]; CHMP4B (BioGRID) [PMID 30572598]; CHTF8 (BioGRID) [PMID 30572598]; CIRBP (BioGRID) [PMID 27926873]; CMSS1 (BioGRID) [PMID 27926873]; CNP (BioGRID) [PMID 30572598].
FOXA1 interacts with COPG1 (BioGRID) [PMID 27926873]; CORO7 (BioGRID) [PMID 27926873]; COX7A2L (BioGRID) [PMID 30572598]; CPSF7 (BioGRID) [PMID 27926873]; CREB1 (IntAct/BioGRID) [PMID 25609649]; CRYZL1 (BIND) [PMID 16009131]; CSE1L (BioGRID) [PMID 27926873]; CSNK1A1 (BioGRID) [PMID 27926873]; CSNK1E (BIND) [PMID 16009131]; CYB5R3 (BIND) [PMID 16009131]; DAZAP1 (BioGRID) [PMID 27926873, 30572598]; DCAF7 (BioGRID) [PMID 30572598]; DCTN4 (BioGRID) [PMID 30572598]; DCTN6 (BioGRID) [PMID 30572598]; DDRGK1 (BioGRID) [PMID 30572598]; DDX24 (BioGRID) [PMID 27926873]; DDX31 (BioGRID) [PMID 27926873]; DDX39A (BioGRID) [PMID 32393512]; DDX42 (BioGRID) [PMID 27926873]; DDX47 (BioGRID) [PMID 27926873]; DDX49 (BioGRID) [PMID 27926873]; DDX50 (BioGRID) [PMID 27926873]; DDX51 (BioGRID) [PMID 27926873]; DDX52 (BioGRID) [PMID 27926873]; DDX55 (BioGRID) [PMID 27926873].
FOXA1 interacts with DDX56 (BioGRID) [PMID 27926873]; DEK (BioGRID) [PMID 27926873]; DEPDC5 (BIND) [PMID 16009131]; DEUP1 (BioGRID) [PMID 27926873]; DHRS13 (BioGRID) [PMID 30572598]; DHRS4 (BioGRID) [PMID 30572598]; DHRS7B (BioGRID) [PMID 30572598]; DHX33 (BioGRID) [PMID 27926873]; DHX37 (BioGRID) [PMID 27926873]; DIMT1 (BioGRID) [PMID 27926873, 30572598]; DIPK2A (BioGRID) [PMID 30572598]; DLX1 (IntAct/BioGRID) [PMID 25609649]; DLX5 (IntAct/BioGRID) [PMID 25609649]; DMC1 (BIND) [PMID 16009131]; DNAH7 (BioGRID) [PMID 27926873]; DNAJA1 (BioGRID) [PMID 27926873]; DNAJB1 (BioGRID) [PMID 27926873]; DNAJC10 (BioGRID) [PMID 30572598]; DNAJC15 (BioGRID) [PMID 30572598]; DNAJC28 (BIND) [PMID 16009131]; DNAJC9 (BioGRID) [PMID 27926873, 30572598]; DNMT1 (BioGRID) [PMID 27926873]; DNTTIP2 (BioGRID) [PMID 27926873]; DPM1 (BioGRID) [PMID 30572598]; DPY30 (BioGRID) [PMID 27926873].
FOXA1 interacts with DSCAM (BIND) [PMID 16009131]; DSG2 (BioGRID) [PMID 27926873]; DSTN (BioGRID) [PMID 27926873]; ECSIT (BioGRID) [PMID 30572598]; EED (BioGRID) [PMID 24457600]; EIF1AY (BioGRID) [PMID 27926873]; EIF4E2 (BioGRID) [PMID 30572598]; EIF4ENIF1 (BIND) [PMID 16009131]; EIF5A (BioGRID) [PMID 27926873]; ELAVL1 (BioGRID) [PMID 19322201, 30572598]; EP300 (BIND) [PMID 16009131]; ERG (DIP) [PMID 22722839]; ESF1 (BioGRID) [PMID 27926873]; ESR1 (IntAct/BioGRID) [PMID 23403292, 25303530, 27926873, 28336670]; EVA1C (BIND) [PMID 16009131]; EXOSC1 (BioGRID) [PMID 27926873]; EXOSC10 (BioGRID) [PMID 27926873]; EXOSC2 (BioGRID) [PMID 27926873]; EXOSC3 (BioGRID) [PMID 27926873]; EXOSC4 (BioGRID) [PMID 27926873]; EXOSC6 (BioGRID) [PMID 27926873]; EXOSC9 (BioGRID) [PMID 27926873]; EZR (BioGRID) [PMID 27926873]; FAM32A (BioGRID) [PMID 30572598]; FAM50A (BioGRID) [PMID 27926873].
FOXA1 interacts with FAM98A (BioGRID) [PMID 30572598]; FBXO7 (BIND) [PMID 16009131]; FCF1 (BioGRID) [PMID 27926873]; FIP1L1 (BioGRID) [PMID 27926873]; FIS1 (BioGRID) [PMID 30572598]; FOXA2 (IntAct) [PMID 19769745]; FOXA3 (IntAct/BioGRID) [PMID 25609649]; FST (IntAct/BioGRID) [PMID 34591612]; FUBP3 (BioGRID) [PMID 27926873]; GAL3ST1 (BIND) [PMID 16009131]; GAR1 (BioGRID) [PMID 27926873, 30572598]; GART (BIND) [PMID 16009131]; GATA3 (IntAct/BioGRID) [PMID 25303530, 27926873]; GATA4 (BioGRID) [PMID 30572598]; GET1 (BIND) [PMID 16009131]; GMPS (BioGRID) [PMID 27926873]; GPATCH4 (BioGRID) [PMID 27926873]; GPI (BioGRID) [PMID 27926873]; GPS1 (BIND) [PMID 16009131]; GRB2 (BioGRID) [PMID 30572598]; GRHL2 (BioGRID) [PMID 27926873]; GRPEL1 (BioGRID) [PMID 35831314]; GRSF1 (BioGRID) [PMID 30572598]; GSTM3 (BioGRID) [PMID 27926873]; GTF2I (BioGRID) [PMID 27926873].
FOXA1 interacts with H2AX (BioGRID) [PMID 27926873]; H3-4 (HPRD) [PMID 11864602]; H3C1 (BioGRID) [PMID 27926873]; H3C10 (BioGRID) [PMID 27926873]; H3C11 (BioGRID) [PMID 27926873]; H3C12 (BioGRID) [PMID 27926873]; H3C2 (BioGRID) [PMID 27926873]; H3C3 (BioGRID) [PMID 27926873]; H3C4 (BioGRID) [PMID 27926873]; H3C6 (BioGRID) [PMID 27926873]; H3C7 (BioGRID) [PMID 27926873]; H3C8 (BioGRID) [PMID 27926873]; HBA1 (BioGRID) [PMID 27926873]; HBA2 (BioGRID) [PMID 27926873]; HBD (BioGRID) [PMID 27926873]; HDAC7 (BioGRID) [PMID 19917725, 30572598]; HDGF (BioGRID) [PMID 27926873]; HIGD2A (BioGRID) [PMID 30572598]; HMGA1 (IntAct/BioGRID) [PMID 25609649, 30572598]; HMGN1 (BIND/BioGRID) [PMID 16009131, 30572598]; HMOX1 (BIND) [PMID 16009131]; HNRNPC (BioGRID) [PMID 30572598]; HNRNPH2 (BioGRID) [PMID 27926873]; HNRNPH3 (BioGRID) [PMID 30572598]; HNRNPL (BioGRID) [PMID 30572598].
FOXA1 interacts with HNRNPUL1 (BioGRID) [PMID 27926873]; HNRNPUL2 (BioGRID) [PMID 27926873]; HOXB9 (IntAct/BioGRID) [PMID 25609649]; HOXD13 (IntAct/BioGRID) [PMID 25609649]; HP1BP3 (BioGRID) [PMID 30572598]; HS2ST1 (BioGRID) [PMID 30572598]; HSBP1 (BioGRID) [PMID 30572598]; HSPB8 (BioGRID) [PMID 30572598]; IFNAR1 (BIND) [PMID 16009131]; IFNGR2 (BIND) [PMID 16009131]; IL10RB (BIND) [PMID 16009131]; INTS6 (BioGRID) [PMID 30572598]; ISG20L2 (BioGRID) [PMID 27926873]; IST1 (BioGRID) [PMID 30572598]; ITSN1 (BIND) [PMID 16009131]; KAT7 (BioGRID) [PMID 27926873]; KBTBD7 (IntAct/BioGRID) [PMID 25609649]; KCNJ15 (BIND) [PMID 16009131]; KDM6A (DIP/BioGRID) [PMID 22722839, 27926873]; KIAA1671 (BioGRID) [PMID 30572598]; KIAA1958 (BioGRID) [PMID 30572598]; KIF23 (BioGRID) [PMID 27926873]; KMT2A (DIP) [PMID 22722839]; KMT2C (BioGRID) [PMID 27926873]; KMT2D (DIP) [PMID 22722839].
FOXA1 interacts with KPNA4 (BioGRID) [PMID 27926873]; KRI1 (BioGRID) [PMID 27926873]; KRT13 (BioGRID) [PMID 27926873]; KRTAP6-3 (BIND) [PMID 16009131]; LANCL1 (BioGRID) [PMID 30572598]; LAS1L (BioGRID) [PMID 27926873]; LCA5L (BIND) [PMID 16009131]; LDB1 (IntAct/BioGRID) [PMID 25609649]; LDB2 (IntAct/BioGRID) [PMID 25609649]; LEMD2 (BioGRID) [PMID 30572598]; LGALS3 (BioGRID) [PMID 27926873]; LINC00479 (BIND) [PMID 16009131]; LSM1 (BioGRID) [PMID 30572598]; LSM4 (BioGRID) [PMID 30572598]; LTBP1 (IntAct/BioGRID) [PMID 34591612]; LUC7L (BioGRID) [PMID 27926873]; LUC7L2 (BioGRID) [PMID 27926873]; LYRM4 (BioGRID) [PMID 30572598]; MACROH2A1 (IntAct/BioGRID) [PMID 25609649]; MAGOH (BioGRID) [PMID 27926873]; MAP1LC3B (BioGRID) [PMID 30572598]; MARS1 (BioGRID) [PMID 27926873]; MCM3 (BioGRID) [PMID 27926873]; MCM7 (BioGRID) [PMID 27926873]; MCTS1 (BioGRID) [PMID 27926873].
FOXA1 interacts with MDK (BioGRID) [PMID 30572598]; MFGE8 (BioGRID) [PMID 30572598]; MGME1 (IntAct/BioGRID) [PMID 25609649]; MICALL2 (BioGRID) [PMID 30572598]; MIS18A (BIND) [PMID 16009131]; MISP3 (BioGRID) [PMID 27926873]; MLF2 (BioGRID) [PMID 30572598]; MLPH (BioGRID) [PMID 30572598]; MON2 (BioGRID) [PMID 30572598]; MORC2 (BIND) [PMID 16009131]; MPHOSPH10 (BioGRID) [PMID 27926873]; MPHOSPH6 (BioGRID) [PMID 27926873]; MROH8 (BioGRID) [PMID 27926873]; MRPL11 (BioGRID) [PMID 30572598]; MRPL28 (BioGRID) [PMID 30572598]; MRPL54 (BioGRID) [PMID 30572598]; MRPS10 (BioGRID) [PMID 30572598]; MRPS2 (BioGRID) [PMID 30572598]; MRPS28 (BioGRID) [PMID 30572598]; MRPS34 (BioGRID) [PMID 30572598]; MRPS35 (BioGRID) [PMID 30572598]; MRPS6 (BioGRID) [PMID 30572598]; MRTO4 (BioGRID) [PMID 30572598]; MSH3 (IntAct/BioGRID) [PMID 25609649]; MSI2 (BioGRID) [PMID 30572598].
FOXA1 interacts with MTFR1 (BioGRID) [PMID 30572598]; MTREX (BioGRID) [PMID 27926873]; MYH6 (BioGRID) [PMID 30572598]; NAA40 (BioGRID) [PMID 25609649]; NACC1 (IntAct/BioGRID) [PMID 25609649]; NCAM2 (BIND) [PMID 16009131]; NCBP1 (BioGRID) [PMID 30572598]; NCOA3 (BioGRID) [PMID 27926873]; NCOA6 (BioGRID) [PMID 27926873]; NDUFA12 (BioGRID) [PMID 30572598]; NDUFA2 (BioGRID) [PMID 30572598]; NDUFA7 (BioGRID) [PMID 30572598]; NDUFAF4 (BioGRID) [PMID 30572598]; NDUFAF6 (BioGRID) [PMID 30572598]; NDUFB4 (BioGRID) [PMID 30572598]; NDUFS8 (BioGRID) [PMID 30572598]; NEDD4 (BioGRID) [PMID 33530829]; NEPRO (BioGRID) [PMID 27926873]; NFIA (IntAct/BioGRID) [PMID 35140242]; NFIB (IntAct/BioGRID) [PMID 35140242]; NFIC (IntAct/BioGRID) [PMID 25609649]; NFIX (IntAct/BioGRID) [PMID 25609649]; NGDN (BioGRID) [PMID 27926873]; NIP7 (BioGRID) [PMID 27926873]; NKRF (BioGRID) [PMID 27926873].
FOXA1 interacts with NKX2-1 (IntAct/BioGRID) [PMID 17220277, 18003659, 28192407]; NKX2-5 (IntAct/BioGRID) [PMID 25609649]; NME1 (BioGRID) [PMID 27926873]; NOC4L (BioGRID) [PMID 27926873]; NOL10 (BioGRID) [PMID 27926873]; NOL11 (BioGRID) [PMID 27926873]; NOL6 (BioGRID) [PMID 27926873]; NOL7 (BioGRID) [PMID 27926873]; NOL8 (BioGRID) [PMID 27926873]; NOM1 (BioGRID) [PMID 27926873]; NOP10 (BioGRID) [PMID 27926873]; NOP16 (BioGRID) [PMID 27926873]; NOP53 (BioGRID) [PMID 27926873]; NOSIP (BioGRID) [PMID 27926873]; NR2F2 (BioGRID) [PMID 27926873]; NRIP1 (BIND) [PMID 16009131]; NSF (BioGRID) [PMID 35831314]; NSUN2 (BioGRID) [PMID 27926873]; NSUN4 (BioGRID) [PMID 30572598]; NSUN5 (BioGRID) [PMID 27926873]; NTPCR (BioGRID) [PMID 30572598]; NUP153 (BioGRID) [PMID 27926873]; ODF2 (BioGRID) [PMID 27926873]; OGFOD3 (BioGRID) [PMID 30572598]; ONECUT1 (BioGRID) [PMID 12509444].
FOXA1 interacts with OSTF1 (BioGRID) [PMID 27926873]; OXA1L (BioGRID) [PMID 30572598]; PACSIN2 (BioGRID) [PMID 30572598]; PAK1IP1 (BioGRID) [PMID 27926873]; PAM16 (BioGRID) [PMID 30572598]; PARN (BioGRID) [PMID 27926873]; PARP2 (BioGRID) [PMID 27926873]; PAXBP1 (BIND) [PMID 16009131]; PAXIP1 (BioGRID) [PMID 27926873]; PBDC1 (BioGRID) [PMID 30572598]; PBX1 (IntAct/BioGRID) [PMID 25609649]; PDCL3 (BioGRID) [PMID 30572598]; PDLIM1 (BioGRID) [PMID 30572598]; PDLIM7 (BioGRID) [PMID 30572598]; PDZD11 (BioGRID) [PMID 30572598]; PHF2 (BioGRID) [PMID 27926873]; PHF5A (BioGRID) [PMID 30572598]; PHF6 (BioGRID) [PMID 27926873]; PHKA1 (BioGRID) [PMID 30572598]; PIAS1 (BioGRID) [PMID 25552417]; PIH1D1 (BioGRID) [PMID 30572598]; PINX1 (BioGRID) [PMID 27926873]; PISD (BIND) [PMID 16009131]; PKP2 (BioGRID) [PMID 30572598]; PLEKHA6 (BioGRID) [PMID 30572598].
FOXA1 interacts with PLEKHG3 (BioGRID) [PMID 30572598]; PLOD1 (IntAct/BioGRID) [PMID 28514442, 33961781, 34591612]; PLOD2 (IntAct/BioGRID) [PMID 25609649]; PNKP (BioGRID) [PMID 30572598]; PNO1 (BioGRID) [PMID 27926873]; POLR1C (BioGRID) [PMID 27926873]; POLR1E (BioGRID) [PMID 27926873]; POLR1G (BioGRID) [PMID 27926873]; POLR2H (BioGRID) [PMID 30572598]; POLR2L (BioGRID) [PMID 30572598]; POP1 (BioGRID) [PMID 27926873]; PPARA (BIND) [PMID 16009131]; PPIH (BioGRID) [PMID 30572598]; PPIL1 (BioGRID) [PMID 30572598]; PPP1CB (IntAct) [PMID 16885985]; PPP1CC (BioGRID) [PMID 27926873]; PPP2R5B (BioGRID) [PMID 27926873]; PRC1 (BioGRID) [PMID 30572598]; PRDX2 (BioGRID) [PMID 27926873]; PRKRA (BioGRID) [PMID 30572598]; PRMT6 (BioGRID) [PMID 27926873]; PRORP (BioGRID) [PMID 30572598]; PRPF3 (BioGRID) [PMID 27926873]; PRPF6 (BioGRID) [PMID 27926873]; PRSS1 (BioGRID) [PMID 27926873].
FOXA1 interacts with PSIP1 (BioGRID) [PMID 27926873, 30572598]; PSMD2 (BioGRID) [PMID 27926873]; PSMD9 (BioGRID) [PMID 30572598]; PSMG1 (BIND) [PMID 16009131]; PTCD3 (BioGRID) [PMID 30572598]; PTPMT1 (BioGRID) [PMID 30572598]; PTPRF (BioGRID) [PMID 30572598]; PVR (BioGRID) [PMID 27926873]; PWP1 (BioGRID) [PMID 27926873]; PWP2 (BioGRID) [PMID 27926873]; RAB10 (BioGRID) [PMID 27926873]; RAB1A (BioGRID) [PMID 27926873]; RAB3IP (BioGRID) [PMID 30572598]; RACGAP1 (BioGRID) [PMID 27926873]; RAE1 (BioGRID) [PMID 30572598]; RALY (BioGRID) [PMID 27926873]; RARA (IntAct) [PMID 25303530]; RBBP4 (BioGRID) [PMID 27926873]; RBM17 (BioGRID) [PMID 27926873]; RBM19 (BioGRID) [PMID 27926873]; RBM25 (BioGRID) [PMID 27926873]; RBM3 (BioGRID) [PMID 30572598]; RBM34 (BioGRID) [PMID 27926873]; RBM4 (BioGRID) [PMID 27926873]; RBMS1 (BioGRID) [PMID 30572598].
FOXA1 interacts with RBMX (BioGRID) [PMID 30572598]; RBMX2 (BioGRID) [PMID 27926873]; RBPMS (BioGRID) [PMID 30572598]; RCC1 (IntAct/BioGRID) [PMID 25609649, 27926873]; RCOR3 (BioGRID) [PMID 27926873]; RECQL (IntAct/BioGRID) [PMID 25609649]; REXO4 (BioGRID) [PMID 27926873]; RFC4 (BioGRID) [PMID 30572598]; RFC5 (BioGRID) [PMID 30572598]; RIOX1 (BioGRID) [PMID 27926873]; RMND1 (BioGRID) [PMID 30572598]; RNF6 (BioGRID) [PMID 30496760]; RNH1 (BioGRID) [PMID 27926873]; RPA2 (IntAct/BioGRID) [PMID 25609649]; RPA3 (BioGRID) [PMID 30572598]; RPAP1 (BioGRID) [PMID 30572598]; RPF1 (BioGRID) [PMID 27926873]; RPL10 (BioGRID) [PMID 27926873]; RPL13A (BioGRID) [PMID 27926873, 30572598]; RPL14 (BioGRID) [PMID 30572598]; RPL21 (BioGRID) [PMID 30572598]; RPL22L1 (BioGRID) [PMID 30572598]; RPL27 (BioGRID) [PMID 30572598]; RPL28 (BioGRID) [PMID 27926873, 30572598]; RPL3 (BioGRID) [PMID 30572598].
FOXA1 interacts with RPL30 (BioGRID) [PMID 27926873]; RPL32 (BioGRID) [PMID 27926873, 30572598]; RPL34 (BioGRID) [PMID 30572598]; RPL36 (BioGRID) [PMID 30572598]; RPL36A (BioGRID) [PMID 30572598]; RPL5 (BioGRID) [PMID 27926873]; RPL7 (BioGRID) [PMID 30572598]; RPL8 (BioGRID) [PMID 30572598]; RPLP0 (BioGRID) [PMID 27926873]; RPS15 (BioGRID) [PMID 30572598]; RPS17 (BioGRID) [PMID 27926873]; RPS19BP1 (BioGRID) [PMID 27926873]; RPS21 (BioGRID) [PMID 30572598]; RPS27 (BioGRID) [PMID 27926873]; RPS5 (BioGRID) [PMID 27926873]; RPS8 (BioGRID) [PMID 30572598]; RRP15 (BioGRID) [PMID 27926873]; RRP36 (BioGRID) [PMID 27926873]; RRP7A (BioGRID) [PMID 27926873]; RRP9 (BioGRID) [PMID 27926873]; RSL24D1 (BioGRID) [PMID 27926873]; S100A13 (BioGRID) [PMID 30572598]; SAFB (BioGRID) [PMID 27926873]; SARS2 (BioGRID) [PMID 30572598]; SATB1 (IntAct/BioGRID) [PMID 25609649].
FOXA1 interacts with SATB2 (IntAct/BioGRID) [PMID 25609649]; SCAF11 (IntAct/BioGRID) [PMID 34591612]; SCO2 (BioGRID) [PMID 30572598]; SDAD1 (BioGRID) [PMID 27926873]; SDCBP (BioGRID) [PMID 30572598]; SEC14L5 (BioGRID) [PMID 27926873]; SEC16A (BioGRID) [PMID 30572598]; SELENOS (BioGRID) [PMID 30572598]; SEPTIN11 (BioGRID) [PMID 27926873]; SEZ6L2 (IntAct/BioGRID) [PMID 21988832]; SF1 (BioGRID) [PMID 27926873]; SF3B4 (BioGRID) [PMID 27926873]; SF3B6 (BioGRID) [PMID 30572598]; SFI1 (BIND) [PMID 16009131]; SH3BGRL2 (BioGRID) [PMID 30572598]; SH3BGRL3 (BioGRID) [PMID 30572598]; SIL1 (BioGRID) [PMID 30572598]; SLC37A1 (BIND) [PMID 16009131]; SLX9 (BioGRID) [PMID 27926873, 30572598]; SMAD3 (IntAct) [PMID 18003659]; SMARCC2 (BioGRID) [PMID 30572598]; SMU1 (BioGRID) [PMID 30572598]; SNAP23 (BioGRID) [PMID 30572598]; SNAP29 (BIND) [PMID 16009131]; SNRPA1 (BioGRID) [PMID 27926873].
FOXA1 interacts with SNRPG (BioGRID) [PMID 30572598]; SNRPGP15 (BioGRID) [PMID 27926873]; SNU13 (BioGRID) [PMID 30572598]; SNW1 (BioGRID) [PMID 30572598]; SOD1 (BIND) [PMID 16009131]; SPOUT1 (BioGRID) [PMID 27926873]; SRPK1 (BioGRID) [PMID 30572598]; SRSF10 (BioGRID) [PMID 30572598]; SRSF12 (BioGRID) [PMID 27926873]; SRSF3 (BioGRID) [PMID 30572598]; SRSF6 (BioGRID) [PMID 27926873]; SRSF7 (BioGRID) [PMID 30572598]; SRSF9 (BioGRID) [PMID 27926873, 30572598]; SSRP1 (BioGRID) [PMID 27926873]; STAU1 (BioGRID) [PMID 27926873]; STOM (IntAct/BioGRID) [PMID 34591612]; SUGT1 (BioGRID) [PMID 35831314]; SUMO1 (BioGRID) [PMID 27926873]; SUSD2 (BIND) [PMID 16009131]; SYNE3 (BioGRID) [PMID 30572598]; SYNJ1 (BIND) [PMID 16009131]; TACC2 (BioGRID) [PMID 30572598]; TARDBP (BioGRID) [PMID 27926873]; TBL3 (BioGRID) [PMID 27926873]; TBP (IntAct) [PMID 19769745].
FOXA1 interacts with TCF25 (BioGRID) [PMID 30572598]; TEX10 (BioGRID) [PMID 27926873]; TFAM (BioGRID) [PMID 30572598]; TFAP4 (IntAct/BioGRID) [PMID 25609649]; TFB1M (BioGRID) [PMID 30572598]; TFCP2 (BioGRID) [PMID 29091762]; TFF1 (BIND) [PMID 16009131]; THRAP3 (BioGRID) [PMID 30572598]; TIMM13 (BioGRID) [PMID 30572598]; TIMM50 (BioGRID) [PMID 30572598]; TIMP3 (BIND) [PMID 16009131]; TLE1 (IntAct/BioGRID) [PMID 20211142]; TLE3 (BioGRID) [PMID 27926873]; TMCO1 (BioGRID) [PMID 30572598]; TMEM33 (BioGRID) [PMID 30572598]; TMEM50B (BIND) [PMID 16009131]; TMPO (BioGRID) [PMID 27926873]; TOM1 (BIND) [PMID 16009131]; TOMM34 (BioGRID) [PMID 30572598]; TOP2A (BioGRID) [PMID 27926873]; TPT1 (BioGRID) [PMID 27926873]; TRA2A (BioGRID) [PMID 27926873]; TRA2B (BioGRID) [PMID 30572598]; TRIM25 (BioGRID) [PMID 30572598]; TRIM3 (BioGRID) [PMID 30572598].
FOXA1 interacts with TRIM33 (BioGRID) [PMID 27926873]; TRPS1 (BioGRID) [PMID 27926873]; TRUB2 (BioGRID) [PMID 30572598]; TSPO (BIND) [PMID 16009131]; TSPYL1 (BioGRID) [PMID 27926873]; TSPYL5 (BioGRID) [PMID 30572598]; TSR1 (BioGRID) [PMID 27926873]; TTC19 (BioGRID) [PMID 30572598]; TUBGCP6 (BioGRID) [PMID 27926873]; TUFT1 (BioGRID) [PMID 30572598]; TXNDC17 (BioGRID) [PMID 27926873]; UAP1 (BioGRID) [PMID 30572598]; UBA7 (IntAct/BioGRID) [PMID 25609649]; UBE2N (BioGRID) [PMID 30572598]; UBL4A (BioGRID) [PMID 30572598]; UBP1 (IntAct/BioGRID) [PMID 25609649]; UBTF (BioGRID) [PMID 27926873]; UHRF1 (BioGRID) [PMID 27926873]; UQCR10 (BioGRID) [PMID 30572598]; UQCRH (BioGRID) [PMID 30572598]; URB1 (BIND) [PMID 16009131]; URB1-AS1 (BIND) [PMID 16009131]; URB2 (BioGRID) [PMID 27926873]; USP36 (BioGRID) [PMID 27926873]; UTP11 (BioGRID) [PMID 27926873].
FOXA1 interacts with UTP14A (BioGRID) [PMID 27926873]; UTP18 (BioGRID) [PMID 27926873]; UTP20 (BioGRID) [PMID 27926873]; UTP25 (BioGRID) [PMID 27926873]; UXS1 (BioGRID) [PMID 30572598]; VARS1 (IntAct/BioGRID) [PMID 25609649]; VPS26A (BioGRID) [PMID 30572598]; VPS29 (BioGRID) [PMID 30572598]; VPS35 (BioGRID) [PMID 27926873]; VPS37B (BioGRID) [PMID 30572598]; VPS37C (BioGRID) [PMID 30572598]; VRK1 (BioGRID) [PMID 27926873]; VTA1 (BioGRID) [PMID 30572598]; VWA8 (BioGRID) [PMID 27926873, 30572598]; WDR12 (BioGRID) [PMID 27926873]; WDR46 (BioGRID) [PMID 27926873]; WDR5 (BioGRID) [PMID 27926873, 30572598]; WDR75 (BioGRID) [PMID 27926873]; WDR82 (BioGRID) [PMID 30572598]; XBP1 (BIND) [PMID 16009131]; XPO1 (BioGRID) [PMID 27926873]; XPO5 (BioGRID) [PMID 27926873]; XRCC1 (BioGRID) [PMID 30572598]; XRCC6 (BIND) [PMID 16009131]; XRN2 (BioGRID) [PMID 27926873, 30572598].
FOXA1 interacts with YAP1 (BioGRID) [PMID 29091762]; YLPM1 (BioGRID) [PMID 27926873]; YTHDF3 (BioGRID) [PMID 30572598]; YWHAB (BioGRID) [PMID 27926873]; YWHAH (BIND) [PMID 16009131]; ZC3HAV1 (BioGRID) [PMID 30572598]; ZFP42 (BioGRID) [PMID 27926873]; ZFP91 (BioGRID) [PMID 27926873, 31046116]; ZFPL1 (BioGRID) [PMID 30572598]; ZNF385A (BioGRID) [PMID 30572598]; ZRANB1 (BioGRID) [PMID 35944360]; ZYX (BioGRID) [PMID 27926873].